Disease: developmental and epileptic encephalopathy 4
Species: Xenopus laevis
Database: Alliance of Genome Resources disease annotations
Description: A developmental and epileptic encephalopathy characterized by onset of tonic seizures in early infancy and severely impaired psychomotor development that has material basis in heterozygous mutation in the STXBP1 gene on chromosome 9q34.1.
Identifier: DOID:0080436
Synonyms: DEE4; early infantile epileptic encephalopathy 4; EIEE4; STXBP1-related disorder
Parent terms: is a early infantile epileptic encephalopathy; is a autosomal dominant disease; is a developmental and epileptic encephalopathy
Evidence codes: IEA electronic annotation

Associated genes (2):
- stxbp1.L (syntaxin binding protein 1 L homeolog): implicated via orthology, IEA based on STXBP1 (Hsa)
- stxbp1.S (syntaxin binding protein 1 S homeolog): implicated via orthology, IEA based on STXBP1 (Hsa)
